# ZNF737 (zinc finger protein 737)

Organism: Homo sapiens
Source: ChEA3 tissue library, liver
Content: genes co-expressed with the factor in samples of this tissue

Co-expressed genes (300):
ZNF43, ZNF431, ZNF626, ZNF486, ZNF93, ZNF253, ZNF91, KDM5B, ZNF714, ZNF708, MEX3C, ZNF711, ZNF681, ZNF738, ANKRD50, ZNF430, ZNF85, ZNF625, ZNF611, ARFGEF1, CDKL5, ZNF649, ZNF28, SCAF8, ZNF701,
TET1, ZSCAN12, ZNF677, MYO9A, ZNF827, ZNF607, RP11-255H23.2, PTPN13, ZNF610, INPP4B, ZNF551, ZNF880, SPTLC2, SLC4A8, ZNF286A, TTC3, ZNF549, MED13L, CEP350, ZNF260, ZNF730, TSPYL3, CTPS2, ZNF793, RABGAP1,
NSD3, ZNF8, MRTFB, ZNF518B, ZNF468, FNBP1L, ZNF135, ZNF14, ATF7IP, RAB3D, PLEKHA8, ZFP30, FZD3, ZNF525, ZNF555, ZNF826P, ZNF90, LNPEP, ZNF528, DPY19L3, TLK2, ZNF347, ZNF426, REST, SLC39A10,
ZNF92, ZNF724, ZFP82, CTD-2561J22.2, ZNF184, NSD1, ANKRD17, ZNF765, PPP2R3A, ZNF792, ZNF702P, B4GALT4, ZFP28, SP3, APAF1, ZNF329, GRIP1, MTA3, RAVER2, LATS1, TPM3P9, ZNF107, KLF8, ZNF606, AFF2,
SOS1, MYO6, SYTL2, ARHGAP8, ZNF445, CCDC141, ADD3, PCNX4, WDFY3, USP51, PCDHA10, BPTF, ZNF614, SKP2, LY75, ZNF813, BLTP1, TULP4, MAP9, EPHA4, ZNF134, CREB3L2, MTF2, ZNF660, DCAF7,
ALMS1, ZNF83, MYEF2, RALGAPB, ARID2, UTRN, CPLANE1, SACK1F, ZNF609, PAPSS1, HOOK3, RALGPS1, ZNF154, TMEM87B, LIG3, ENTPD4, LRRC1, DCAF16, ZFP42, SNX6P1, PRR14L, TUT4, VPS13B, DNAJC10, SACK1B,
HELZ, CACHD1, NAALAD2, ZNF772, ZNF571, ARID1A, HYCC1, ZBED4, PCDHA12, KAT6B, ZNF117, ZIK1, FAR1, FRAS1, ZNF283, ADAM22, MAPK1, MAP3K1, AP3B1, KMT2C, SMAD2, CTD-2245F17.3, ANKRD36, NFYA, CDS1,
APPBP2, ZNF432, ZZZ3, GSK3B, YLPM1, MBD5, ZNF543, SESN3, NIPBL, NPEPPS, ERMP1, GNAI3, USP34, ZNF280C, SBK1, ZNF124, RPGRIP1L, ZNF229, RASA1, POLI, SETD2, VPS35, SF3B1, ARL10, SMARCA5,
IKZF2, ZNF808, FAM135A, PCDHA9, MYLIP, ZNF84, MATR3, KDM3B, CTSV, ZNF160, SMARCAD1, INPP5F, G3BP2, USP46, HAUS3, LINC02210, ZNF138, GALNT7, CCSER1, IGF2BP1, TRIM24, ZFHX2, CCNJ, USP25, FHIP1A,
MYSM1, RASEF, ZNF841, ZNF620, CHD9, POFUT3, ZNF100, SANBR, ZNF732, CAND1, ZNF678, USP53, GK5, ZRANB3, ZNF776, AVL9, BRWD1, SLC60A2, VAV3, ZNF532, ESRP1, EP300, CASD1, IMPG2, RCN2,
NSMAF, N4BP2, ATXN7L3B, DYNC2H1, APPL1, UBXN7, FBXL2, NRIP1, ZNF439, MACROH2A1, PDE7A, SPMIP5, ADAM17, CCNG2, DZIP3, LRIG2, ZNF484, ZNF766, ADAM10, KLHL9, SEMA3D, LRBA, GIGYF2, ZNF836, PHIP,
CAPN13, CAMK2D, ORC4, PCLO, ZNF391, ZNF829, EPB41L4A, BNIP3P17, CRLF3, RFX7, BMPR1A, FSIP2, CEP126, ZNF292, PROM1, NOL4L, ZNF250, GSTCD, DNMT3A, ZNF544, ZNF548, GPATCH8, ZNF415, ZNF440, GCNT1
